# Sulfuric Ester Hydrolase Activity (GO:0008484)

Organism: Homo sapiens
Source: Enrichr library GO Molecular Function 2026
Set type: genes annotated to a Gene Ontology molecular function
Resource: http://www.geneontology.org/

Genes (16):
- ARSB (arylsulfatase B)
- ARSL (arylsulfatase L)
- GALNS (galactosamine (N-acetyl)-6-sulfatase)
- SULF1 (sulfatase 1)
- ARSH (arylsulfatase family member H)
- ARSJ (arylsulfatase family member J)
- IDS (iduronate 2-sulfatase)
- ARSI (arylsulfatase family member I)
- ARSA (arylsulfatase A)
- ARSK (arylsulfatase family member K)
- SULF2 (sulfatase 2)
- ARSF (arylsulfatase F)
- ARSD (arylsulfatase D)
- ARSG (arylsulfatase G)
- GNS (glucosamine (N-acetyl)-6-sulfatase)
- STS (steroid sulfatase)
